flunisolide
Homo sapiens, DSigDB

Evidence: PubChem bioassay activity

Targets (3):
- AR (androgen receptor): Potency 0.018 uM
- CFTR (CF transmembrane conductance regulator)
- NR3C1 (nuclear receptor subfamily 3 group C member 1): Ratio Potency (uM) 0.00909931 uM
